Organism: Mus musculus
Source: miEAA, GO Annotations indirect mature

microRNAs (130):
mmu-let-7b-5p mmu-let-7d-5p mmu-miR-10a-5p mmu-miR-10b-5p mmu-miR-1192 mmu-miR-1195 mmu-miR-1199-5p mmu-miR-124-3p mmu-miR-124-5p mmu-miR-128-3p mmu-miR-129-5p mmu-miR-134-5p mmu-miR-136-5p mmu-miR-142a-3p mmu-miR-146a-3p mmu-miR-148a-3p mmu-miR-149-5p mmu-miR-15a-5p mmu-miR-17-5p mmu-miR-181a-5p mmu-miR-185-5p mmu-miR-1896 mmu-miR-1930-5p mmu-miR-1950 mmu-miR-1953
mmu-miR-1a-3p mmu-miR-200a-3p mmu-miR-200b-3p mmu-miR-200c-3p mmu-miR-204-5p mmu-miR-206-3p mmu-miR-210-3p mmu-miR-218-5p mmu-miR-219a-5p mmu-miR-22-3p mmu-miR-223-3p mmu-miR-24-3p mmu-miR-26a-5p mmu-miR-27a-3p mmu-miR-27b-3p mmu-miR-290a-5p mmu-miR-292a-5p mmu-miR-297a-5p mmu-miR-298-5p mmu-miR-29a-3p mmu-miR-29b-1-5p mmu-miR-301b-3p mmu-miR-3064-5p mmu-miR-3065-5p mmu-miR-3074-5p
mmu-miR-3079-5p mmu-miR-3082-5p mmu-miR-3085-3p mmu-miR-3088-3p mmu-miR-3089-5p mmu-miR-3093-5p mmu-miR-30a-5p mmu-miR-30b-5p mmu-miR-30c-5p mmu-miR-30d-5p mmu-miR-30e-5p mmu-miR-3108-5p mmu-miR-324-3p mmu-miR-337-3p mmu-miR-338-3p mmu-miR-338-5p mmu-miR-339-5p mmu-miR-340-5p mmu-miR-343 mmu-miR-344d-3p mmu-miR-344e-3p mmu-miR-3473a mmu-miR-3473c mmu-miR-34b-5p mmu-miR-362-5p
mmu-miR-369-3p mmu-miR-374c-5p mmu-miR-381-3p mmu-miR-384-5p mmu-miR-410-3p mmu-miR-429-3p mmu-miR-433-3p mmu-miR-452-5p mmu-miR-466d-5p mmu-miR-466f mmu-miR-466f-3p mmu-miR-466h-5p mmu-miR-466i-5p mmu-miR-466j mmu-miR-466k mmu-miR-466l-3p mmu-miR-466l-5p mmu-miR-466m-5p mmu-miR-466n-5p mmu-miR-466q mmu-miR-467f mmu-miR-486a-5p mmu-miR-486b-5p mmu-miR-494-3p mmu-miR-495-3p
mmu-miR-504-5p mmu-miR-5101 mmu-miR-539-5p mmu-miR-592-5p mmu-miR-654-3p mmu-miR-665-3p mmu-miR-669c-3p mmu-miR-669c-5p mmu-miR-669m-5p mmu-miR-669n mmu-miR-681 mmu-miR-690 mmu-miR-6902-3p mmu-miR-7008-3p mmu-miR-7026-3p mmu-miR-703 mmu-miR-706 mmu-miR-709 mmu-miR-714 mmu-miR-741-3p mmu-miR-758-3p mmu-miR-759 mmu-miR-760-3p mmu-miR-7b-5p mmu-miR-804
mmu-miR-874-3p mmu-miR-875-3p mmu-miR-882 mmu-miR-9-5p mmu-miR-96-3p

microRNA set: transmembrane receptor protein tyrosine kinase signaling pathway (GO:0007169)
